# 4-hydroxybenzoate polyprenyltransferase activity

Organism: Bos taurus
Source: Gene Ontology annotations
Aspect: molecular function
Evidence codes: IBA biological aspect of ancestor; IEA electronic annotation; ISS sequence or structural similarity

Catalysis of the reaction: 4-hydroxybenzoate + an all-trans-polyprenyl diphosphate = a 4-hydroxy-3-all-trans-polyprenylbenzoate + diphosphate.

Genes annotated directly (2):
- COQ2 (coenzyme Q2, polyprenyltransferase): enables, IEA; IBA; ISS
- UBIAD1 (UbiA prenyltransferase domain containing 1): enables, IEA

Identifier: GO:0008412
Synonyms: 4-HB polyprenyltransferase activity; para-hydroxybenzoate transferase activity; para-hydroxybenzoate-polyprenyl diphosphate transferase activity; para-hydroxybenzoate:polyprenyltransferase activity; PHB polyprenyl diphosphate transferase activity
Parent terms: is a prenyltransferase activity
